Gene list: PMC7801601-41467 2020 20378 MOESM4 ESM.xlsx-Supplementary Data 2-Synergy Down Coding Genes
Species: Homo sapiens
Database: Enrichr library Rummagene signatures
Study: PMC7801601
Set type: gene sets mined from supplementary tables of open-access papers
Resource: https://rummagene.com/

Labelled down (92):
SYNE3, IQGAP3, KIF4B, APOL6, KLK1, CMTR1, CDC23, CIT, LIMA1, LIN54, MICB, DNMT3B, IRAG2, MICA, ANKRD28, GJC1, GTF2H3, CPAP, SMC1A, NUCB2, PM20D2, NEIL3, CCDC134, POU2F1, RBM27,
CBR3, PHF13, NME6, CCP110, FANCC, CKAP2, COQ7, KBTBD7, NEK2, ASXL1, KIF2A, DCAF1, SAP30, MSH5, HERC6, GSPT1, ANLN, PPFIA4, CENPO, OTUD6B, RBM15, SRSF1, COASY, SLX4, CDC25C,
G2E3, PPIA, AUNIP, KIF7, LAMP5, USP13, TNPO1, CEP55, GNB4, ESCO2, NUSAP1, UBR7, XPO4, FLT3, YWHAH, EEF1A2, RSRC1, PSMC3IP, GTF3C4, ZNF267, CEP85, MCMBP, FADD, DPH6, PPAT,
SLC37A4, POLR1B, WEE1, LRRC8C, GPC3, CKAP2L, DEK, HYLS1, RMI1, KIF4A, RACGAP1, SRRD, SPTBN1, WDR41, NUDT15, SMYD5, ELOVL1
